# NEURODEVELOPMENTAL DISORDER WITH INTRACRANIAL HEMORRHAGE, SEIZURES, AND SPASTICITY

Organism: Rattus norvegicus
Source: Rat Genome Database disease ontology annotations
Evidence codes: ISO sequence orthology

This disease is an autosomal recessive disorder characterized by prenatal or neonatal onset of intracranial hemorrhage, usually with ventriculomegaly and calcifications, resulting in parenchymal brain damage. Those patients that survive until birth show profound global developmental delay with almost no motor or cognitive skills, hypotonia, spasticity, and seizures. The pathogenesis of the disease likely results from dysfunction of vascular endothelial cells in the brain.

Genes annotated directly (1):
- Esam (endothelial cell adhesion molecule): ISO from OMIM; ISO from ClinVar PMID:25741868

Identifier: DOID:9003965
Synonyms: NEDIHSS
Parent terms: is a Neurodevelopmental Disorders
